Premature ovarian failure familial
Homo sapiens, Enrichr library Rare Diseases AutoRIF Gene Lists

Set type: genes associated with a disease
Resource: https://amp.pharm.mssm.edu/geneshot/

Genes (182):
EIF4E, TRIO, ATM, SMAD4, HS6ST2, FMR1, HSD17B4, RAD51, BRCA2, CRP, LHCGR, GCM2, MT-CO1, GALT, XRCC2, SMAD3, MCM8, CHM, SLC16A2, EGF, SCT, ZFPM2, RXFP2, KIT, MSH4,
EFS, APOB, HS6ST1, C7, NR5A2, WT1, ATRX, STAR, FOS, PCCB, ESR1, BRCA1, PSMC3IP, TAT, CLPP, NBN, CXCL12, POLG2, PABPC1, TP63, NUP107, EIF2B2, C3, BMP15, PTH,
BAX, PRKN, MTOR, KRAS, MIP, NANOS2, ZDHHC15, ANG, AHR, CYP7A1, BBC3, SMAD7, LOX, BRAP, AMH, HELQ, CBL, MTHFR, TWIST1, TWNK, SHBG, CASP3, GATA4, NR5A1, F5,
ARNT, STS, SIRT1, AGA, BRWD3, PMAIP1, INHA, LMNA, AFF2, NANOS1, SMAD1, AIRE, ESR2, POLR2C, SCD, NF1, POLG, SYCE1, PGC, PGBD3, HDX, MKRN3, DDX20, SETX, HARS2,
ACR, CAD, APOE, FOXE1, LARS1, HP, INHBB, SRY, LARS2, SF1, MARCO, FIGLA, EMILIN2, ERCC6, ATP7A, ACSL6, PCCA, PTER, GDF9, AMHR2, DIAPH2, DAZ1, HFM1, PGK1, RLF,
PML, E2F1, DLX6, DMC1, TNF, ID2, PAH, ZNF711, MYC, SHOX, WRN, PABPC5, SMAD2, ID1, NALF1, FST, C6, NEXMIF, KHDRBS1, EIF4ENIF1, DLX5, TBX22, HES5, NR0B1, FOXL2,
ABCB7, CYP19A1, FSHR, POU3F4, IL1B, POF1B, PABPC4, NOBOX, CPEB1, BLM, SYCP1, STAG3, CCNE2, REN, GGN, SALL4, RBL2, NANOS3, EIF2B1, GATA2, TGFB2, MAGT1, INSL3, TG, MFN2,
PGRMC1, MCM9, SMARCA2, VIP, MCL1, FAS, PIP
